Disease: neurooculocardiogenitourinary syndrome
Species: Drosophila melanogaster
Database: Alliance of Genome Resources disease annotations
Description: A syndrome characterized by impaired growth and anomalies of the ocular, craniofacial, neurologic, cardiovascular, genitourinary, skeletal, and gastrointestinal systems that has material basis in heterozygous mutation in the WDR37 gene on chromosome 10p15.3.
Identifier: DOID:0111675
Synonyms: NOCGUS
Parent terms: is a autosomal dominant disease; is a syndrome
Evidence codes: IEA electronic annotation

Associated genes (1):
- Wdr37 (WD repeat domain 37): implicated via orthology, IEA based on WDR37 (Hsa) | implicated, CEA (Wdr37<GAL4Δ>|PBac{UAS-hWDR37.S129C}unspecified) PMID:31327508; CEA (Wdr37<GAL4Δ>|PBac{UAS-hWDR37.T125I}unspecified) PMID:31327508; CEA (Wdr37<GAL4Δ>) PMID:31327508; 1 more
